Disease: Hyperprolactinemia
Species: Homo sapiens
Database: DisGeNET, all sources
UMLS: C0020514
Class: Disease or Syndrome

Score 0.3 or more (6):
PRLR, DRD2, PRL, GAD1, GNRH1, LHB

Score 0.1 to 0.3 (7):
- SLC6A3 (solute carrier family 6 member 3)
- HSD3B1 (hydroxy-delta-5-steroid dehydrogenase, 3 beta- and steroid delta-isomerase 1)
- HSD3B2 (hydroxy-delta-5-steroid dehydrogenase, 3 beta- and steroid delta-isomerase 2)
- SRD5A1 (steroid 5 alpha-reductase 1)
- SRD5A2 (steroid 5 alpha-reductase 2)
- TH (tyrosine hydroxylase)
- ABCC3 (ATP binding cassette subfamily C member 3)

Score below 0.1, mostly text-mined (35):
GH1, IGF1, CYP2D6, HTR2C, IL4, MEN1, TNFRSF11B, PTH, BRD2, STAT5B, SCARB2, DRD3, ERBB2, HTR1A, HTR2A, HTR6, IFNG, IL6, INSR, LEP, LEPR, LPL, MAOA, MAOB, MC4R,
PTPRF, SHBG, STAT5A, TGFB1, TNF, TPO, FGF23, TNFSF11, TNFSF10, UGT1A1
